# chemotaxis

Organism: Gallus gallus
Source: Gene Ontology annotations
Aspect: biological process
Evidence codes: IBA biological aspect of ancestor; IEA electronic annotation

The directed movement of a motile cell or organism, or the directed growth of a cell guided by a specific chemical concentration gradient. Movement may be towards a higher concentration (positive chemotaxis) or towards a lower concentration (negative chemotaxis).

Genes annotated directly (1):
- CMKLR1 (chemerin chemokine-like receptor 1): involved in, IBA; IEA

Genes annotated directly: involved in, IEA (30):
- A0A8V0ZI85
- ACKR3 (atypical chemokine receptor 3)
- ACKR4 (atypical chemokine receptor 4)
- C3AR1 (complement C3a receptor 1)
- C5AR1 (complement C5a receptor 1)
- CCL20 (C-C motif chemokine ligand 20)
- CCR2 (C-C motif chemokine receptor 2)
- CCR4 (C-C motif chemokine receptor 4)
- CCR5 (C-C motif chemokine receptor 5)
- CCR6 (C-C motif chemokine receptor 6)
- CCR7 (C-C motif chemokine receptor 7)
- CCR8 (C-C motif chemokine receptor 8)
- CCR8L (C-C chemokine receptor 8 like)
- CCR9 (C-C motif chemokine receptor 9)
- CX3CR1 (C-X3-C motif chemokine receptor 1)
- CXCL12 (C-X-C motif chemokine ligand 12)
- CXCL13 (C-X-C motif chemokine ligand 13)
- CXCL13L1 (C-X-C motif chemokine ligand 13 like 1)
- CXCL13L3 (C-X-C motif chemokine ligand 13-like 3)
- CXCL8 (C-X-C motif chemokine ligand 8)
- CXCR4 (C-X-C motif chemokine receptor 4)
- CXCR5 (C-X-C motif chemokine receptor 5)
- CXCRL (C-X-C motif chemokine receptor-like)
- IL8L1 (interleukin 8-like 1)
- IL8L2 (interleukin 8 like 2)
- KIT (KIT proto-oncogene, receptor tyrosine kinase)
- NCKAP1L (NCK associated protein 1 like)
- PTAFR (platelet activating factor receptor)
- S1PR1 (sphingosine-1-phosphate receptor 1)
- XCR1 (X-C motif chemokine receptor 1)

Genes annotated directly: involved in, IBA (4):
- FER (fer (fps/fes related) tyrosine kinase)
- FES (FES proto-oncogene, tyrosine kinase)
- MACO1 (macoilin 1)
- RAC2 (ras-related C3 botulinum toxin substrate 2 (rho family, small GTP binding protein Rac2))

Further genes annotated to more specific terms (130):
- A0A8V0XMR8
- A0A8V0XN35
- A0A8V0YVQ4
- A0A8V0ZS95
- A0A8V0ZUU8
- AGTR1 (angiotensin II receptor type 1)
- ALKBH1 (alkB homolog 1, histone H2A dioxygenase)
- ALOX5 (arachidonate 5-lipoxygenase)
- ANXA1 (annexin A1)
- APOA1 (apolipoprotein AI)
- ARHGEF16 (Rho guanine nucleotide exchange factor 16)
- AvBD1 (avian beta-defensin 1)
- AvBD3 (avian beta-defensin 3)
- AvBD4 (avian beta-defensin 4)
- AvBD5 (avian beta-defensin 5)
- AvBD6 (avian beta-defensin 6)
- AvBD7 (avian beta-defensin 7)
- AvBD8 (avian beta-defensin 8)
- AvBD9 (avian beta-defensin 9)
- BCAR1 (BCAR1 scaffold protein, Cas family member)
- BMP4 (bone morphogenetic protein 4)
- BSG (basigin)
- CATH1 (cathelicidin 1)
- CCL17 (C-C motif chemokine ligand 17)
- CCL19 (C-C motif chemokine ligand 19)
- CCL29 (C-C motif chemokine ligand 29)
- CCL30A (C-C motif chemokine ligand 30A)
- CCL30B (C-C motif chemokine ligand 30B)
- CCL31 (C-C motif chemokine ligand 31)
- CCL36 (C-C motif chemokine ligand 33)
- CCL4
- CCL5 (C-C motif chemokine ligand)
- CCLI8 (C-C motif chemokine ligand 18)
- CCLL33 (C-C motif chemokine ligand 33)
- CCN3 (cellular communication network factor 3)
- CH25H (cholesterol 25-hydroxylase)
- CHGA (chromogranin A)
- COLEC10 (collectin subfamily member 10)
- CORO1B (coronin 1B)
- CX3CL1 (C-X3-C motif chemokine ligand 1)
- CXCL14 (C-X-C motif chemokine ligand 14)
- CXCL21 (C-X-C motif chemokine ligand 21)
- CYP7B1 (cytochrome P450 family 7 subfamily B member 1)
- DEFB4A (defensin beta 4A)
- DOCK4 (dedicator of cytokinesis 4)
- DPEP1 (dipeptidase 1)
- EDN2 (endothelin 2)
- EDN3 (endothelin 3)
- EDNRB (endothelin receptor type B)
- EFNA5 (ephrin A5)
- EGR3 (early growth response 3)
- ELMO1 (engulfment and cell motility 1)
- ELMO3 (engulfment and cell motility 3)
- EPHA2 (EPH receptor A2)
- EPHA7 (EPH receptor A7)
- EPHB1 (EPH receptor B1)
- FGF10 (fibroblast growth factor 10)
- FLRT2 (fibronectin leucine rich transmembrane protein 2)
- FLRT3 (fibronectin leucine rich transmembrane protein 3)
- FLT1 (fms related receptor tyrosine kinase 1)
- GAS6 (growth arrest specific 6)
- GBF1 (golgi brefeldin A resistant guanine nucleotide exchange factor 1)
- GNA14 (G protein subunit alpha 14)
- HBEGF (heparin binding EGF like growth factor)
- HGF (hepatocyte growth factor)
- HMGB2 (high mobility group box 2)
- HOMER3 (homer scaffolding protein 3)
- HOXB9 (homeobox B9)
- IL17RA (interleukin 17 receptor A)
- IL17RC (interleukin 17 receptor C)
- ITGAV (integrin subunit alpha V)
- ITGB2 (integrin subunit beta 2)
- ITGB3 (integrin subunit beta 3)
- LGALS3 (galectin 3)
- LOC107049953 (semaphorin-4C-like)
- LOC121107581
- MIF (macrophage migration inhibitory factor)
- MSMP (microseminoprotein, prostate associated)
- NINJ1 (ninjurin 1)
- NR4A1 (nuclear receptor subfamily 4 group A member 1)
- NRG1 (neuregulin 1)
- NRG3 (neuregulin 3)
- NRP1 (neuropilin 1)
- NTN1 (netrin 1)
- P46157
- PARVA (parvin alpha)
- PDGFRB (platelet derived growth factor receptor beta)
- PGF (placental growth factor)
- PIKFYVE (phosphoinositide kinase, FYVE-type zinc finger containing)
- PIP5K1A (phosphatidylinositol-4-phosphate 5-kinase type 1 alpha)
- PLCB2 (phospholipase C beta 2)
- PLXNA4 (plexin A4)
- PRKCQ (protein kinase C theta)
- PTPRO (protein tyrosine phosphatase, receptor type O)
- RAC1 (ras-related C3 botulinum toxin substrate 1 (rho family, small GTP binding protein Rac1))
- ROBO1 (roundabout guidance receptor 1)
- SBDS (SBDS ribosome maturation factor)
- SCG2 (secretogranin II)
- SCRIB (scribble planar cell polarity protein)
- SEMA3A (semaphorin 3A)
- SEMA3B (semaphorin 3B)
- SEMA3C (semaphorin 3C)
- SEMA3D (semaphorin 3D)
- SEMA3DL (semaphorin 3D)
- SEMA3E (semaphorin 3E)
- SEMA3F (semaphorin 3F)
- SEMA3G (semaphorin 3G)
- SEMA4B (semaphorin 4B)
- SEMA4D (semaphorin 4D)
- SEMA4G (semaphorin 4G)
- SEMA5A (semaphorin 5A)
- SEMA5B (semaphorin 5B)
- SEMA6A (semaphorin 6A)
- SEMA6B (semaphorin 6B)
- SEMA6C (semaphorin 6C)
- SEMA6D (semaphorin 6D)
- SEMA7A (semaphorin 7A)
- SLC12A2 (solute carrier family 12 member 2)
- SLIT1 (slit guidance ligand 1)
- SLIT2 (slit guidance ligand 2)
- SLIT3 (slit guidance ligand 3)
- SYK (spleen associated tyrosine kinase)
- TAFA4 (TAFA chemokine like family member 4)
- TGFB2 (transforming growth factor beta 2)
- TNFSF11 (tumor necrosis factor superfamily member 11)
- TRPM2 (transient receptor potential cation channel subfamily M member 2)
- TSTD1 (thiosulfate sulfurtransferase like domain containing 1)
- VEGFA (vascular endothelial growth factor A)
- VEGFC (vascular endothelial growth factor C)
- WNT11 (Wnt family member 11)

Identifier: GO:0006935
Synonyms: taxis in response to chemical stimulus
Parent terms: is a taxis; part of response to chemical
Child terms with annotated genes: positive chemotaxis (25); negative chemotaxis (36); cell chemotaxis (103)
